Organism: Mus musculus
Source: miEAA, GO Annotations indirect mature

microRNAs (14):
mmu-miR-138-5p, mmu-miR-24-3p, mmu-miR-335-5p, mmu-miR-466d-5p, mmu-miR-466f, mmu-miR-466h-5p, mmu-miR-466i-5p, mmu-miR-466j, mmu-miR-466k, mmu-miR-466l-5p, mmu-miR-466m-5p, mmu-miR-466n-5p, mmu-miR-669m-5p, mmu-miR-696

microRNA set: negative regulation of glucose catabolic process to lactate via pyruvate (GO:1904024)
